LCE1B
Homo sapiens, miEAA, miRTarBase mature

microRNAs (12):
hsa-miR-4516, hsa-miR-3202, hsa-miR-5584-5p, hsa-miR-7-5p, hsa-miR-4428, hsa-miR-1252-5p, hsa-miR-765, hsa-miR-6125, hsa-miR-6770-5p, hsa-miR-4434, hsa-miR-7515, hsa-miR-5703
